# SORD

Organism: Homo sapiens
Source: miEAA, NPInter mature

microRNAs (21):
- hsa-miR-1262
- hsa-miR-181a-3p
- hsa-miR-181b-5p
- hsa-miR-181c-3p
- hsa-miR-181d-5p
- hsa-miR-1914-3p
- hsa-miR-193a-3p
- hsa-miR-193b-3p
- hsa-miR-3115
- hsa-miR-3189-3p
- hsa-miR-4252
- hsa-miR-4254
- hsa-miR-4262
- hsa-miR-4299
- hsa-miR-432-3p
- hsa-miR-541-3p
- hsa-miR-588
- hsa-miR-608
- hsa-miR-654-3p
- hsa-miR-762
- hsa-miR-890
